Bartonella henselae: curated Gene Ontology annotations
Source: UniProt-GOA
Evidence codes: EXP inferred from experiment

cell outer membrane (cellular component, GO:0009279)
- badA (Autotransporter adhesin BadA): located in, EXP PMID:18627378; located in, EXP PMID:15534369

cell surface (cellular component, GO:0009986)
- badA: located in, EXP PMID:18627378; located in, EXP PMID:21981119; located in, EXP PMID:21536788

adhesion of symbiont to host via host extracellular matrix (biological process, GO:0141018)
- badA: involved in, EXP PMID:24682330
